Transcription factor: ZNF273 (zinc finger protein 273)
Species: Homo sapiens
Database: ChEA3 tissue library, prostate
Content: genes co-expressed with the factor in samples of this tissue

Co-expressed genes (300):
ZNF788P, SLC28A2, NQO2, ZNF766, DDX25, FAAP24, ZNF791, ZNF556, GEMIN6, POLR1G, ZNF567, CFAP92, GUSBP5, ABHD1, TRIM72, ZNF257, CCR4, ZNF674, DNAAF1, DNAAF4, DLEC1, KCTD19, RSU1P2, ZNF90, MTCO1P25,
NR1I3, NKAP, MTND4P30, LRTOMT, ERCC4, RP11-44D5.1, CTC-479C5.12, FAM221B, DUSP19, C2orf81, IKZF3, PCDHB1, AC008686.1, CCNB3P1, ZNF829, AC129778.2, C5orf63, PRR23C, LYPD5, TERB1, DPP6, RP11-804M7.1, SNRNP35, HOATZ, PRR19,
AL354828.1, RP11-354K4.1, RP1-296G17.3, RPL13AP6, RP11-10G12.2, CTD-2026D20.3, PSPN, CCL15, RP11-12A20.7, PSMD10P2, RP11-315D16.2, CHST5, CRPPA, RPP14, ODAPH, AC004953.1, AC111200.2, RP11-345J4.5, GRK4, CCL22, PHKG1, RASA4CP, SHC1P2, SUN3, ZNF385C,
RP11-130L8.3, RPGRIP1, ZNF396, YWHAEP1, MGC2752, SLC25A48, ZNF20, CDHR4, LILRA5, PHACTR1, PPIL6, BRICD5, SPDYE7P, SRPK2P1, RPL5P9, SLA2, PTGIR, HMGB1P5, CSTL1, ANKRD20A17P, RP4-785G19.2, RPL21P122, RPL23AP57, ST13P15, THOC2,
IFT122, DUSP28, AIPL1, B3GNT4, CMB9-22P13.1, ZNF566, PTGDR2, ZBTB8A, STOML1, DNAJC17, RP11-24B13.2, RP11-734E19.1, SAG, ZNF713, MYLK4, STMND1, ARID3A, SPINK9, SYT5, KIF6, RP11-480O10.2, COA8, SLC49A3, RSPH9, PURA,
ITFG2, RMND5B, ST13P2, MESD, XX-CR54.1, CNDP1, POU6F2, AC009967.3, SCLT1, RP11-1016B18.1, GS1-309P15.4, ANKRD19P, HMGB1P1, NPB, SIX3, GBP1P1, MYL10, RP11-290O12.1, RP11-23E10.4, RP11-542C16.2, TEKT3, RPL5P24, RP11-692M12.5, BCAS4, RPL12P12,
RSRC1, ZNF554, SPATA31A7, ZG16, FAM133DP, ATP1A4, NKX6-2, PPP1R27, FOXH1, BRD7P2, TMEM191C, SYT14, ZNF599, ZNF70, OR7D2, HMGN1P38, DND1, ARID4B, PIGM, ZNF90P3, ZNF570, KLLN, SLC36A2, RP11-820K3.2, AMD1P4,
RPL12P27, KRT42P, POLR3K, RPL23AP38, TBCAP3, SLC7A9, RP11-390M11.1, RP11-90O23.1, AC010980.2, RP11-434D2.9, DEGS2, CRLF2, DGCR6, SH2D7, NEK5, RP11-15G8.1, TTC36, CTC-484M2.1, FUT2BP, DNAJC5B, RRP8, B3GAT2, POLD4, ING5, RPS8P10,
SGK3, GINS2, YBX1P1, NSRP1, RP11-234N17.1, RP11-983G14.3, PPP1R14D, SCIMP, NPM1P4, FLACC1, CTC-454I21.3, CDC20B, PIPSL, PGBD4, CCDC74BP1, FRG1FP, NAP1L6P, RP11-36C20.1, SYNPO2L, FAM124A, GAGE1, NMNAT1, RPSAP75, GPATCH1, RPL3L,
CACNA1A, ORAI2, RPL12P42, PLEKHA3, FAM227B, RP11-48B14.1, ZKSCAN3, LSMEM2, PPM1N, P2RY11, RPF2, RP11-93O17.2, CCDC34, KRTAP5-4, RPSAP36, GP1BB, DHRS7B, ABHD18, MOBP, SLC26A8, KNOP1, P2RX3, AC013474.4, GABBR2, ARHGAP19-SLIT1,
RNFT2, STAG3L2, TMEM239, RP11-3B12.4, AC091492.2, QTGAL, TMEM145, SHCBP1L, RRN3P3, PRKN, RP5-928E24.4, RP11-29H23.5, CTD-2090I13.3, LL0XNC01-131B10.2, DBIL5P, ZNF527, RP11-113I24.1, MYOG, OR8B6P, ZNF382, TCF23, SLC60A2P1, LIN52, RPL5P12, CTD-2521M24.4,
SLC13A1, BCDIN3D, LYRM7, ZNF526, CENPK, FIMP1, EMILIN3, ZNF665, TRMT9B, DNASE2, FUZ, RPL13AP3, CTB-167G5.6, LILRA2, RP11-691N7.6, TYW2, RAB13, TSPY3, TYRO3, CD72, LYPD4, MOV10L1, CYP2B6, METRN, DISP2
